# SNAPC5 (small nuclear RNA activating complex polypeptide 5)

Organism: Homo sapiens
Source: ChEA3 tissue library, endocrine glands
Content: genes co-expressed with the factor in samples of this tissue

Co-expressed genes (300):
HENMT1, WASHC2EP, TSGA10IP, GS1-21A4.2, TTLL2, SNRPGP10, RP11-167N24.3, RPL37AP1, RP1-140K8.2, SPCS2P1, OR7E104P, WASHC2FP, PPIAP27, CYP2AB1P, IPPKP1, RP11-813P10.2, PSMD8P1, RP11-748L13.7, RP11-126O22.9, U66059.29, POTEB, RP1-56K13.6, PRSS59P, PTGER4P2, RP11-748L13.2,
CCR12P, RP11-49G2.4, CFL1P6, MTND4P5, CTD-2528L19.3, PRR25, RP11-380G5.3, RP4-654H19.2, FABP5P1, CTD-3107M8.1, OR5F1, GABRB1, CBX1P3, TEDDM2P, MTND1P27, RP11-83M16.1, AC004980.8, ADH5P4, CIR1P1, RPS20P5, OSTCP1, RPS18P6, KRTAP10-6, SP3P, RP11-550C4.4,
NIFKP3, RP4-603I14.3, OR1K1, BTF3L4P4, RP11-417J1.3, LLNLR-271C9.1, RP11-401N16.2, OR52N4, RP11-453D16.2, RP11-432F4.2, RP4-725G10.3, MIX23P1, RP11-368J22.2, RP11-169K17.2, RPL37P1, RPSAP66, DRD5, CH17-8C20.5, RP11-777B9.4, RP11-8P13.1, AC109829.2, SAGE4P, RP11-404P21.8, CBX1P1, CALHM5,
TWIST2, AC133141.1, RPL17P26, EIF4BP8, AC108448.2, CTD-2515H24.1, RP11-486O13.3, RNASE13, TMEM270, AF121897.4, DQX1, RPL35AP32, TMEM191C, RP11-365H23.1, RHBDF1P1, RPS27AP2, HNRNPA1P65, PPIAP23, AC004129.9, TXNDC2, CTB-31N19.4, GPR63, RPL7AP3, BOLA3P3, RPL36AP29,
ARX, RP11-172F4.2, SPDYE19P, RTN4IP1, RPS3AP43, BOLA2P2, RPL12P15, NTSR1, SPDYE9, EXO5, PABIR1, MTND4P4, AGGF1P8, RPL5P14, SETMAR, ANXA8, RAD23BP1, VWA3B, MUCL1, RPL35P4, RP11-298C3.2, TMEM191B, RP11-752P2.2, RP4-781L3.1, ADAM8,
BLK, SNX24, MYL12BP1, ZNF92, SYCE2, TSSK6, PMCHL1, OR8S1, SAMM50, RPL37AP8, RP11-221H10.2, NPM1P31, MATN4, AC080125.1, GNPDA2, RP11-318A15.7, SMIM12, RPL17P25, RPGR, RDH14, CTC-444N24.9, RP11-520H14.1, ZMAT5, RP11-360D2.2, RP11-510M2.7,
PFN4, MEX3A, RP11-364M6.1, NUP210L, RPL21P42, CCDC175, RP11-20I20.1, PI3, CNGA4, PGM2, RP11-342F17.2, GXYLT1P5, HNRNPA3P7, DNAJC19P1, ANXA8L1, SYT3, RP11-629F19.1, RPL6P8, RP11-70F11.2, RP11-390F4.2, AC138517.6, AC008810.1, AL135745.1, EYS, ALMS1P1,
HEATR4, RP11-8J23.1, RP11-398J16.1, LAMTOR3P2, PFN1P11, GATA4, RAET1E, NXNL1, CDC7, CTD-2207O23.10, MLC1, SRD5A2, ACTG2, LRRC71, TLCD5, DCP1B, ACP3, PRPF18, RP11-305L7.5, JPH4, RPS19P1, OR7A17, RP11-603J24.7, GDPD2, RP11-728C8.1,
RP11-21G15.1, FOXH1, ZNF426, NXPE4, RP11-379B18.1, RPL9P18, CTD-3214H19.12, WDR77, AC010412.1, AC022405.1, SMDT1, RP11-849F2.10, OTOG, CTC-329H14.1, CARM1LP, NPM1P23, RPS3AP14, RPL37P23, MEIS2, MMADHC, AC073551.1, RP11-262D11.2, CFL1P4, RPL5P32, RP11-234N17.1,
GAPDHP24, NFE2L3P1, RXYLT1, RNF2, RP11-126D17.1, TOMM5, MYO16, TTC41P, RP11-165H4.2, RPS11P6, SAC3D1, SOX8, RP11-423H2.1, YWHAZP3, DYNLT4, EID2B, RIMS1, RPL24P8, VDAC1P4, UBE2V1P2, PCDHGA1, RP11-438L7.3, IZUMO1, LINC01347, RP3-347M6.1,
PDSS1, RP11-219G10.1, SNAI2, RP11-809N15.3, RPS26P35, RP11-407P18.1, LACTB2, DPH3, PIANP, FAM241B, FAM169BP, OVOS2P, RP11-83M16.3, CFAP52, RP11-400K9.1, RPSAP46, IL17RB, TRIM27, RPL35P2, RP11-2C24.9, RNF25, ANKRD13C-DT, RP11-347J14.4, ASB10, MRPL21,
RSBN1, ARF5, TARM1, UBE2J2, RP11-587D21.1, MAP1A, GLYATL2, CTD-2302E22.1, LEFTY2, AC092106.1, RP11-111H13.1, AC107982.4, RP11-158C21.2, HSPB1P1, CPHL1P, TSPAN6, RP11-203I2.2, HTR7P1, AC092798.2, ATP6AP1L, RP11-543B16.1, RP11-463H24.1, CD79A, PDE4DIPP4, RP11-269M20.1
